shca
Homo sapiens, Harmonizome dataset GeneRIF Biological Term Annotations

Set type: biological term
Association: gene-biological term associations from literature-supported statements describing functions of genes
Measurement: association by literature curation

Genes (15):
- ANGPT1 (angiopoietin 1)
- APBB1 (amyloid beta precursor protein binding family B member 1)
- APP (amyloid beta precursor protein)
- EGFR (epidermal growth factor receptor)
- FGF2 (fibroblast growth factor 2)
- FGFR1 (fibroblast growth factor receptor 1)
- IRS4 (insulin receptor substrate 4)
- MAPK3 (mitogen-activated protein kinase 3)
- MAPK8IP1 (mitogen-activated protein kinase 8 interacting protein 1)
- NCK1 (NCK adaptor protein 1)
- NCK2 (NCK adaptor protein 2)
- SHC1 (SHC adaptor protein 1)
- TEK (TEK receptor tyrosine kinase)
- TGFB1 (transforming growth factor beta 1)
- TP53 (tumor protein p53)
